Disease: autosomal recessive spinocerebellar ataxia 25
Species: Caenorhabditis elegans
Database: Alliance of Genome Resources disease annotations
Description: An autosomal recessive cerebellar ataxia that has material basis in homozygous mutation in the ATG5 gene on chromosome 6q21.
Identifier: DOID:0080259
Synonyms: SCAR25
Parent terms: is a autosomal recessive cerebellar ataxia
Evidence codes: IEA electronic annotation

Associated genes (1):
- atg-5 (Autophagy-related protein 5): implicated via orthology, IEA based on ATG5 (Hsa), ATG5 (Sce)
